# negative chemotaxis

Organism: Drosophila melanogaster
Source: Gene Ontology annotations
Aspect: biological process
Evidence codes: IBA biological aspect of ancestor; IEA electronic annotation; IMP mutant phenotype

The directed movement of a motile cell or organism towards a lower concentration of a chemical.

Genes annotated directly (3):
- Sema5c (Semaphorin 5c): involved in, IEA
- unc-5 (unc-5): involved in, IEA
- Wnt5 (Wnt oncogene analog 5): involved in, IMP PMID:12660735

Genes annotated directly: involved in, IBA (4):
Sema2a, Sema1a, Sema2b, Sema1b

Further genes annotated to more specific terms (17):
- Lsp2 (Larval serum protein 2)
- Sulf1 (Sulfated)
- robo2 (roundabout 2)
- sli (slit)
- wun2 (wunen-2)
- wun (wunen)
- CG6867 (uncharacterized protein)
- Tl (Toll)
- Drl-2 (Derailed 2)
- Ptp69D (Protein tyrosine phosphatase 69D)
- robo3 (roundabout 3)
- beat-IIIc (beaten path IIIc)
- drl (derailed)
- Glt (Glutactin)
- Wnt4 (Wnt oncogene analog 4)
- fz2 (frizzled 2)
- dsh (dishevelled)

Identifier: GO:0050919
Synonyms: chemoaversion; chemorepulsion
Parent terms: is a chemotaxis
Child terms with annotated genes: synaptic target inhibition (15); germ cell repulsion (2); chemorepulsion of axon (3)
